NICORANDIL
Homo sapiens, DGIdb

Targets (5):
- ABCC9 (ATP binding cassette subfamily C member 9): TTD
- CYP2C19 (cytochrome P450 family 2 subfamily C member 19): DTC
- CYP2C9 (cytochrome P450 family 2 subfamily C member 9): DTC
- G6PD (glucose-6-phosphate dehydrogenase): PharmGKB
- KCNJ11 (potassium inwardly rectifying channel subfamily J member 11): activator; GuideToPharmacology
